Organism: Rattus norvegicus
Source: Gene Ontology annotations
Aspect: molecular function
Evidence codes: EXP inferred from experiment; IBA biological aspect of ancestor; IEA electronic annotation; ISO sequence orthology; ISS sequence or structural similarity

Genes annotated directly (2):
- Mgat5: enables, EXP PMID:7615638; EXP PMID:8340368; IEA; ISS; 2 more
- Mgat5b: enables, IEA; ISO

GO term: alpha-1,6-mannosylglycoprotein 6-beta-N-acetylglucosaminyltransferase activity
Catalysis of the reaction: UDP-N-acetyl-D-glucosamine + N-acetyl-beta-D-glucosaminyl-1,2-alpha-D-mannosyl-1,3(6)-(N-acetyl-beta-D-glucosaminyl-1,2-alpha-D-mannosyl,1,6(3))-beta-D-mannosyl-1,4-N-acetyl-beta-D-glucosaminyl-R = UDP + N-acetyl-beta-D-glucosaminyl-1,2-(N-acetyl-beta-D-glucosaminyl-1,6)-1,2-alpha-D-mannosyl-1,3(6)-(N-acetyl-beta-D-glucosaminyl-1,2-alpha-D-mannosyl-1,6(3))-beta-D-mannosyl-1,4-N-acetyl-beta-D-glucosaminyl-R. Only branched mannose glycopeptides with non-reducing N-acetylglucosamine terminal residues act as acceptors.
Identifier: GO:0030144
Synonyms: alpha-1,3(6)-mannosylglycoprotein beta-1,6-N-acetylglucosaminyltransferase activity; alpha-1,6-mannosyl-glycoprotein 6-beta-N-acetylglucosaminyltransferase activity
Parent terms: is a acetylglucosaminyltransferase activity; is a catalytic activity, acting on a glycoprotein
